Organism: Mus musculus
Source: miEAA, miRTarBase mature

microRNAs (2):
- mmu-miR-743a-3p
- mmu-miR-743b-3p

microRNA set: Cd8a
